Organism: Homo sapiens
Source: Harmonizome dataset HuGE Navigator Gene-Phenotype Associations
Set type: phenotype
Association: gene-phenotype associations by automated GWAS curation
Measurement: genetic association by text-mining

Genes (7):
PER2, PER1, SLC6A4, CLOCK, CSNK1E, PER3, APOE

Gene set: Sleep Disorders, Circadian Rhythm
